Organism: Mus musculus
Source: Alliance of Genome Resources disease annotations
Evidence codes: IEA electronic annotation

Associated genes (1):
- Ehhadh (enoyl-Coenzyme A, hydratase/3-hydroxyacyl Coenzyme A dehydrogenase): implicated via orthology, IEA based on EHHADH (Hsa)

Disease: Fanconi renotubular syndrome 3
A Fanconi syndrome that is characterized by characterized by rickets, impaired growth, glucosuria, generalized aminoaciduria, phosphaturia, metabolic acidosis, and low molecular weight proteinuria and that has material basis in heterozygous mutation in the EHHADH gene on chromosome 3q27.
Identifier: DOID:0080759
Synonyms: EHHADH-RELATED CONDITION; Fanconi syndrome 3; FRTS3
Parent terms: is a autosomal dominant disease; is a Fanconi syndrome
